Organism: Mus musculus
Source: Alliance of Genome Resources curated wild-type expression
Aspect: anatomical structure

Genes expressed here (10):
- Crabp1 (cellular retinoic acid binding protein I): (TS17, immunohistochemistry) PMID:7780180; (TS17, RNA in situ) PMID:7780180; 2 more
- Crabp2 (cellular retinoic acid binding protein II): (TS17, RNA in situ) PMID:7780180
- Ctnnb1 (catenin beta 1): (TS17, RNA in situ) PMID:19303461
- Hoxa3 (homeobox A3): (TS17, RNA in situ) PMID:9053326
- Met (met proto-oncogene, receptor tyrosine kinase): (TS17, RNA in situ) PMID:9053326
- Pax3 (paired box 3): (TS17, RNA in situ) PMID:9053326
- Prrx1 (paired related homeobox 1): (TS17, RNA in situ) PMID:9053326
- Prrx2 (paired related homeobox 2): (TS17, RNA in situ) PMID:9053326
- Tcf7l1 (transcription factor 7 like 1 (T cell specific, HMG box)): (TS17, RNA in situ) PMID:19303461
- Tfap2a (transcription factor AP-2, alpha): (TS17, RNA in situ) PMID:10946068

Further genes annotated to more specific terms (4):
- Foxc1 (forkhead box C1)
- Hand2 (heart and neural crest derivatives expressed 2)
- Myod1 (myogenic differentiation 1)
- Tes (testin LIM domain protein)

Structure: 6th branchial arch
Identifier: EMAPA:32766
Parent terms: part of branchial arch
Child terms with annotated genes: 6th branchial arch mesenchyme (5)
